# Acute Tubulointerstitial Nephritis

Organism: Homo sapiens
Source: Rat Genome Database disease ontology annotations
Evidence codes: IAGP association of genotype and phenotype; IDA direct assay; ISO sequence orthology

Genes annotated directly (4):
- APOA1 (apolipoprotein A1): IDA PMID:22659101
- TLR2 (toll like receptor 2): ISO PMID:22194975
- CLCN5 (Cl-/H+ antiporter 5): IAGP from ClinVar
- TLR4 (toll like receptor 4): ISO PMID:22194975

Identifier: DOID:9007389
Parent terms: is a interstitial nephritis
